Organism: Homo sapiens
Source: Enrichr library Cancer Cell Line Encyclopedia
Set type: genes highly expressed in a cancer cell line relative to other lines
Resource: https://portals.broadinstitute.org/ccle/home

Genes (185):
ACP5, OCA2, PRDM7, LOC100129960, PRTG, MPZ, GYG2, RASGRF1, ANKS1A, RXRG, TDRD3, LINC00310, CDK5R1, LINC00326, USP51, LOC100506629, ATP8A2, MMP8, TRPM1, UCN2, C11orf42, MLANA, ABCG5, CPB2, ANAPC7,
PLBD2, PMEL, FMN1, GLB1L, HCCAT5, VXN, UBL3, TYRP1, SOX6, MYH7, DCT, PDE3A, LAMA1, LOC100507039, SOX10, CLCN7, CYP27A1, AMDHD2, LOC285000, PKNOX2, CCL18, SLAMF9, SCIN, TNFRSF14, MCF2L,
TBX18, GJB1, WFDC1, DLL3, PI15, LRRTM4, RENBP, PPT2, IP6K3, LOC283588, RLBP1, FAM167B, LOC339400, ANKRD30B, MLIP, ROPN1, DNAI3, TPPP, MCOLN1, UBAP1L, OLIG2, SPATS1, AGPAT1, CSPG4, ETNPPL,
ATP6V0D2, RAMP2, KCNN2, GPR143, IL17D, LINC00518, RGS12, MGC16025, TBC1D16, PLP1, TIMM50, BIRC7, HTR2B, ACSBG1, DAAM2, RDH12, SLC27A3, LINC00327, FOXD3, AEN, S100A1, BCAS3, LOC100505498, SLC26A4, KCNK13,
DCLK1, CPN1, ZNF749, LINC00901, TEX41, DNASE2B, CPA2, LOC645591, MAP3K11, LOC154092, TRIM51, LOC100506115, VPS11, LOC283914, TYR, SLC5A4, TSPAN10, ST20-AS1, BAIAP2L2, PLA1A, TESK2, RFPL2, BBS5, PAX3, PLEKHA4,
OMG, LOC100653010, FLACC1, EDNRB, CD68, H1-9P, LDB3, PTP4A1, ITPKB, IGSF11, CEACAM1, GPM6B, ST6GALNAC3, TTYH2, HSPB2, LOC100506994, SLC45A2, RBM19, CCDC8, KCNJ13, TRIM63, LOC285401, VEGFB, MITF, SPART-AS1,
RGS1, ZNF106, CA14, TUBB4A, GAPDHS, LRRC39, CADPS, TBC1D7, CAPN3, CTSK, KRTAP19-3, SCML4, WDR81, BEST1, BCAN, PPEF1, S100B, SGCD, ABCB5, KIF6, ASPA, KIF17, STK32A, GMPR, RDH8,
TLNRD1, SHC4, VGF, CYP7B1, P2RX7, LRRC4B, CDK2, MFSD12, LRRN4CL, TBX20

Gene list: UACC257 SKIN
